Set: PMC3423760-rado-46-01-32.nxml--DOWN-REGULATED GENES
Species: Homo sapiens
Database: Enrichr library Rummagene signatures
Study: PMC3423760
Set type: gene sets mined from supplementary tables of open-access papers
Resource: https://rummagene.com/

Labelled down (24):
CYP2A13 SPARC VIM PDCD5 CALM3 PSMB7 SGK1 TOP2A C1QBP CYP2A7 HTRA1 YWHAZ RPA3 TBCA HSPE1 RET CYP2A6 LDHA TNFRSF14 TUBA4A NME1 ID3 MERTK NT5E
